# FRS2

Organism: Homo sapiens
Source: Harmonizome dataset Pathway Commons Protein-Protein Interactions
Set type: interacting protein
Association: protein-protein associations from low-throughput or high-throughput protein-protein interaction data
Measurement: association by data aggregation

fibroblast growth factor receptor substrate 2.  (NCBI Entrez Gene Database, 10818)

Genes (221):
PRKCI, TEC, FGFR1, KDR, LCP2, WASF3, FGF20, FGF18, FGFR4, CD80, CBLB, LYN, PPM1B, ABI2, RAC1, PAK1, IGF2BP1, IGHG1, WIPF3, FAU, LAT, CRK, IGKV4-1, YWHAZ, MAPK1,
GAREM2, PRKCE, CD2AP, CYFIP2, INPPL1, AKT3, PTPN18, TXK, FGFR2, IGLC1, FGF8, SHC1, TAB1, EPS15L1, WDR44, LCK, FGD6, YWHAB, SLC25A13, KL, IGLC2, HACD3, RAP1B, CD86, SPRY1,
CSK, ASAP2, INSR, GRAP2, NTF3, FGFR1OP2, FGF22, YWHAQ, GAB2, WASF1, CUX1, IGHG2, SLC25A5, CEP43, NTRK2, PRKCZ, IGKV1-5, PLCG1, MYCBP, IGHG4, PIK3AP1, RND1, AGER, SPRY4, BRK1,
PLCG2, NTRK3, FGF1, FGF6, GRB2, CRKL, WDR77, NISCH, MAPK3, DDR1, RADIL, WASL, AKT2, NTRK1, YWHAG, PPP5C, ABI1, GAB1, FGF23, RAPGEF1, EGFR, SRC, ARHGAP20, SH3PXD2A, IGLC3,
FGF10, PRKCH, NCKAP1, FGF2, PIK3R3, HUNK, BCR, ELMO2, IGKC, MYO18A, PPP1CC, PPP1CA, PTPRF, GIT1, IGLC6, VAV2, DNM1, CBL, CD28, FGF5, AKT1, SYNJ1, MAP4K3, YWHAE, SORBS1,
RAP1A, KIRREL1, VAV3, KLB, DOCK5, FGF19, RET, DNM3, SH3PXD2B, ARAP1, BDNF, SYK, ZMYM2, SLAIN2, LAT2, ARHGAP12, FGF9, FYN, FGF7, BTK, ODR4, SLC25A6, LRRFIP1, TTYH2, PRKCB,
GAREM1, IRS1, RBBP6, HRAS, SIRPA, FCGR3A, PIK3CA, WIPF2, FCGR1A, FGF4, PIK3R2, RHOA, STAMBP, PDPK1, ERRFI1, IRS4, SH2D5, TSG101, WASF2, NCK1, WIPF1, MAP4K5, FGF17, SOS1, CTTN,
CSRP1, SPRY3, KRAS, PIK3CB, DOCK4, FCGR2A, VAV1, SPRY2, RAP1GAP, PSTPIP2, ITK, HGS, FLOT1, IGHG3, TRIM24, SOS2, DNM2, PTPN12, IRS2, BAIAP2, PIK3C2B, FGF16, PRKCA, ASAP1, PRKCG,
FGF3, PRKCD, BRAF, NTF4, SNX18, WDR6, CD247, PTPRJ, CPSF6, CD3G, PRKCQ, SPINDOC, YWHAH, DIAPH1, KHDRBS1, NRAS, PIK3R1, NGF, PTPN11, CNTRL, FGFR3

Link: http://www.ncbi.nlm.nih.gov/gene/10818
